Hydrophis semperi: curated Gene Ontology annotations
Source: UniProt-GOA
Evidence codes: ISS sequence or structural similarity

mitochondrial inner membrane (cellular component, GO:0005743)
- MT-CYB (Cytochrome b): located in, ISS
